Organism: Pseudomonas aeruginosa PAO1
Source: Gene Ontology annotations
Aspect: molecular function
Evidence codes: IBA biological aspect of ancestor; IDA direct assay; IEA electronic annotation

Genes annotated directly (3):
- dadA: enables, IDA PMID:21378189; IEA; IBA
- dauA: enables, IDA PMID:19850617; IDA PMID:20809650; IEA
- PA5084 (oxidoreductase): enables, IDA PMID:17021207; IEA; IBA

GO term: D-amino-acid dehydrogenase activity
Catalysis of the reaction: a D-alpha-amino acid + a quinone + H2O = a 2-oxocarboxylate + a quinol + NH4+.
Identifier: GO:0008718
Synonyms: D-amino-acid:(acceptor) oxidoreductase (deaminating); D-amino-acid:acceptor oxidoreductase (deaminating)
Parent terms: is a oxidoreductase activity, acting on the CH-NH2 group of donors
